# response to hydrogen peroxide

Organism: Danio rerio
Source: Gene Ontology annotations
Aspect: biological process
Evidence codes: IBA biological aspect of ancestor; IEP expression pattern

Any process that results in a change in state or activity of a cell or an organism (in terms of movement, secretion, enzyme production, gene expression, etc.) as a result of a hydrogen peroxide (H2O2) stimulus.

Genes annotated directly (6):
- gpx1b (glutathione peroxidase 1b): involved in, IBA
- cat (catalase): involved in, IBA
- per2 (period circadian clock 2): acts upstream of or within, IEP PMID:17898172
- per1a (period circadian clock 1a): acts upstream of or within, IEP PMID:17898172
- cry1a (cryptochrome circadian regulator 1a): acts upstream of or within, IEP PMID:17898172
- gpx1a (glutathione peroxidase 1a): involved in, IBA

Further genes annotated to more specific terms (1):
park7

Identifier: GO:0042542
Parent terms: is a response to reactive oxygen species
Child terms with annotated genes: detoxification of hydrogen peroxide (1)
